Organism: Danio rerio
Source: Gene Ontology annotations
Aspect: cellular component
Evidence codes: IBA biological aspect of ancestor; IEA electronic annotation; ISS sequence or structural similarity

Genes annotated directly (2):
- znf703 (zinc finger protein 703): located in, ISS
- xpot: is active in, IBA

Genes annotated directly: located in, ISS; IEA (4):
krt8, maea, rad21a, thoc1

Genes annotated directly: located in, IEA (4):
hnrnpub, nsmfb, ogg1, fign

GO term: nuclear matrix
A dynamic, proteinaceous framework within the nucleus of eukaryotic cells, composed of proteins and RNA, that provides structural support for chromatin organization, gene regulation, and nuclear processes.
Identifier: GO:0016363
Synonyms: nucleoskeleton
Parent terms: is a cellular anatomical structure; part of nuclear lumen
